Organism: Homo sapiens
Source: miEAA, miRBase Seed family mature

microRNAs (1):
hsa-miR-934

microRNA set: GUCUACU
